# ZNF562 (zinc finger protein 562)

Organism: Homo sapiens
Source: ChEA3 tissue library, retina
Content: genes co-expressed with the factor in samples of this tissue

Co-expressed genes (300):
ZNF383 ZNF506 CYB5R4 HELB SLC35E3 ZSCAN30 ZNF557 ZNF585B SRD5A1 CFAP69 NEDD4 ERVW-1 ADAM32 ATP9B FBXO15 ASB3 REL ZNF480 CYB5R5 CCDC144A XAF1 ZNF347 LCLAT1 WDPCP ZNF493
ANKRD20A19P KLRD1 PCDHA4 TPM3P9 APOL4 CCDC125 MPV17L GPR82 MYORG CCDC122 NXNL2 ZNF788P MTRFR KPNA5 ZNF26 B4GALNT2 FCRL5 HLA-DQA1 FRK HNRNPA1P54 NFX1 CCDC30 SPATA6L FGF13 ZNF571
TMEM212 ORC4 SULT1B1 POTEC DYNAP MYLK3 ALG11 ODF2L ASTN2 KLF8 CYP46A1 CFAP54 SFT2D2 MORC4 SHC4 CCDC169 FSIP2 TMEM182 ACSM2B OLA1P3 ZC3H11D ACSM2A AKR1B15 KYNU ANKLE1
ZNF675 SHISA9 TMC2 TCAF2 CMSS1 FAM241A ZNF101 CLEC4E C4orf36 INO80C FAM228B CRYBB2P1 ZNF850 RP11-307A17.2 CHST12 ARHGAP15 TPH2 CYSLTR1 INTU TEX9 MTO1 SCIMP CFAP251 GBP4 ZNF519
TBC1D8B LINC02898 CFLAR KCNV1 SPTLC3 CPN2 L2HGDH EPPIN MX2 PGBD2 ZNF670-ZNF695 TOGARAM2 TTC34 HYKK WHAMMP3 ZNF471 RP11-536C10.3 WTIP SLFN12L TNFRSF9 ZDHHC15 CTC-281F24.3 TAC4 HTN1 IQCF3
THUMPD1 GOLGA2P11 RBM28 RPS6KA5 AL023806.1 C4BPB DNAH3 HLA-L WHAMMP2 GSTO2 KIAA1328 PTPRC MCOLN2 AC079753.4 GRAMD4P3 FAM47E KIR3DX1 NBPF9 TBC1D32 PARP15 AL138479.3 FIRRM LHFPL5 KATNAL2 FBXO24
STK33 REXO1L1P DELEC1 ACSF3 SZT2 RP11-74M13.4 RP11-526A4.1 SIGLEC10 MAB21L3 PPIAL4G RP11-159F24.2 NECTIN4-AS1 ZNF44 AC004980.9 GNRHR2 MIPOL1 RP11-749H20.3 RP11-455G16.1 FTO AC008072.1 TFPI C12orf76 AC073065.3 GK5 LINC00680
LRRC74B MTND5P32 ZNF829 ZNF19 TMEM45A HHLA1 RP11-153M7.3 CD1A AP002962.1 AP4S1 HTN3 ANXA13 GLIPR1L2 VPS13B CCDC144BP CECR7 ATP10B CORIN GYG2P1 PATE4 OLR1 VWA3B ABO RP11-9J18.1 EFHC1
ANKRD36BP2 COL28A1 AL356289.1 SLC9A4 PPP5D1P OR4A14P ANKRD26P1 RP5-1000K24.2 EFCAB5 C16orf54 RPL3L BLOC1S6 IGSF6 MTCO3P13 PLA2G7 ADAMTS4 CAPS2 ABCA9 IGFL2 ANKRD20A3P RAD51D LIMS3 SPC25 ZNF66 SHISAL2A
SPN GABRP CLN5 ZNF200 MUC3A SKINT1L SPINK1 CNR2 ZKSCAN3 SIGLEC8 VNN3P SUCLG2P4 TTC7B KCNJ15 KCNMB1 ABCC9 PRDM7 FOXL2NB XKR9 SLC19A3 SLC11A1 RP11-402K9.1 ZNF442 CYP3A5 HINFP
CACNB4 LDHAL6CP TRPM8 MYOM3 LILRB4 ATP5F1AP10 BTNL9 NAALADL2 AL596220.1 WFDC11 TAF8 CTD-3088G3.8 ADGRF1 OPHN1 TMEM236 CTCFL ZNF527 NME7 CYP2C9 GRIN2B OR7A5 SH2D3A KIAA2012 NPAP1 SLC2A5
SEL1L2 RP11-551L14.4 HHLA2 RP11-10O17.1 OR7E94P RP11-504P24.3 CFAP92 SEC14L6 TMPRSS11BNL TPTEP1 APELA ZNF429 ARHGAP28 DIPK2B ANKRD20A8P XRCC2 MTND6P14 UGT1A1 SCGB3A2 RDH16 UTS2B GADL1 F2RL3 ASB4 C5AR1
